MBL2 (mannose binding lectin 2) (part 6 of 6)
Homo sapiens, GTRD 20.06

Method: at least one ChIP-seq meta-cluster of the factor in the promoter, -1000 to +100 bp from the transcription start site

Bound genes, continued:
SNX1 ZNF426 RN7SKP295 ZNF382 MIR762HG INTU LOC105376060 GRHPR DTX3 AC015802.4 TOLLIP PLEKHA3 LZTR1 NPRL2 NINJ1 TSPYL1 DNAJC2 RGL1 PRPF39 CFAP20DC-AS1 ENSG00000256843 SLC38A6 TP53BP1 PRR18 ENSG00000231466
PLAC9P1 GNB1 RPS6KB2 ABCA1 ENSG00000257252 ERVV-2 PIGL ARHGAP11A ANKRD53 DMXL2 GPR35 EFNB3 CNPY3 RCAN1 LOC100505985 ENSG00000267121 LINC01003 DISC1 IQCH AARS1 ARHGAP42-AS1 CPEB1-AS1 WIPF3 AC026202.3 NAA38
AC093752.2 LHX2 ZNF700 GSS AIF1L AGPAT5 ENTREP3 ADNP AL137127.1 UGT2B10 KIFC1 AKT1S1 RNF185 AL663074.1 ENSG00000235338 NANS F5 THOP1 PRKAA1 LRP4 ENSG00000279166 PITX3 AC026726.1 ZNF813 AC020910.5
ENSG00000251450 POLR3K AL034349.1 RMND1 CCDC186 TFAP2B ENSG00000249363 LINC00664 LARP7 AC027601.3 XPNPEP1 ENSG00000168852 ENSG00000261220 ANO3 SMOX NTM-AS3 PJVK ZNF583 DNAJC14 NCAPG2 SPATA33 DHX30 PTPN12 SCAF11 NOMO1
EOGT GMPR SCLY ENSG00000214826 SIL1 DNAH8 ADA ERI1 SLC35B2 PTGES3L AC106795.3 OIP5 SNORD42B LXN CELSR3 GNA14 MAN2A2 RAP1GAP2-AS1 POLR2K CAMKV CUBN ST3GAL3 MAPKAP1 ZNF761 USP3-AS1
ABHD11 ENSG00000234509 MYH10 HIKESHI LRRC37A7P SURF1 ZMAT4 PCDH9 SAXO5 MRPS21 ABCA9-AS1 KRTAP3-3 MIA2-AS1 ZFP41 TRMT10B ITGB7 MITD1 ADTRP TTC21B FGFR3 CREB3L4 ZBTB11 HNF1A-AS1 SLCO2A1 ATP13A3
ENSG00000197670 TXNDC17 OSBPL6 TMBIM6 SKP2 FOSB NEB UQCR11 RP9P ENSG00000263453 MIR4479 DOCK9 CNBP EXPH5 TUBGCP2 YIF1A SIVA1 SNORA38 ENSG00000230310 MT1E TMEM45B FGF9 MIR4497 ZBTB22 FAM133B
ZDHHC12 STAP1 REPS1 IFT52 HLA-E TLCD4-RWDD3 BCL2L11 ZNF212 LOC124904151 ATG14 AC009720.1 PLCXD3 RPL39 ZNF234 RNF220 APOD RBM12B AC068987.2 CNOT12 ENSG00000225850 NECTIN2 RPS15A RNASE4 CCDC59 MIR4264
MIR1289-1 AC005899.8 PRMT6 RNA5SP146 NRSN1 FAM229B PLAC8 AJAP1 DZIP3 TYMP TRIM28 TGFBR1 TMEM14A TTK DDX11 ENSG00000225183 ENSG00000273750 FAM171B AC008440.3 ANKRD28 USO1 TOP1 HOXD11 PRR5-ARHGAP8 MATN1-AS1
ATP6V1B1-AS1 AC034229.3 HEMGN MGAT4D CASTOR2 CTNND1 RNVU1-27 RPL6P28 ENSG00000275198 NR1H4 ATP5F1B NAGS ARRB2 IGLVV-58 LRP5L TNFSF12-TNFSF13 AL139099.1 CYP1A1 COPE RNU6-784P BCAT1 ENSG00000249245 CHCHD2 KCNK9 NUDT3
AGO2 LINC01251 PLCE1 NOX5 ARRDC1 SRD5A1 AC053503.5 CLEC3B ANKS6 MIR3143 FASTKD1 ALDH1B1 AC015967.1 ENSG00000233396 LOC124906209 ENSG00000238123 BMF FOCAD ENSG00000214546 SUV39H2 HNRNPF TIGD4 MRPL53 SYP TRIM67
AL137802.2 ODR4 SERTAD2 METRN POM121C GPR176-DT RAB5IF FCRLB CYP51A1 SPON2 CCT2 AC008507.2 OLAH CARD14 NOL6 HACD1 TMX3 WSB1 NUP155 NTRK2 AC009120.5 CRISPLD1 SLC14A2 ERH ABI1
MMP17 PEX14 CEBPZ MIR99AHG RGS17 STK3 SLC16A6 ENSG00000235010 SPRY4 ZBTB7C SNORD46 ATF4 ADGB JTB-DT BCDIN3D-AS1 SYNGR1 P3H1 FKBP5 ENSG00000225078 PTBP3 RPS17P6 ENSG00000278013 NKX2-8 CWC22 RSPH1-DT
AC020765.2 PMS1 H3-3A CD2AP NEBL GIRGL CCT6P3 COX4I1 RNY1P3 PITPNM2 AC244250.1 SPRED1 AC006435.3 TBP ZNF407-AS1 RANBP3 FBXO8 MMUT ARMC7 PARP1 MESP1 ASTN2 ATXN7L3B C3orf62 ITIH4
ARHGEF4 GSN AL031848.1 ENSG00000237054 SLC38A9 FKBP11 SLC26A3 ENSG00000232059 UXT LOC124904553 MECOM PPARD OGFR-AS1 LOC101929657 AP002770.1 ASL ERAP1 SARS1 NUTM2B-AS1 FAM237B MAGED1 SLC31A1 HIVEP2 HAS2 RAB20
ALKAL2 ENSG00000230690 CLDN4 ENSG00000280893 FHIP1A-DT ENSG00000266251 KIF11 NECTIN4 RECQL4 TPP2 SACK1G NAA50P2 MXI1 MOGAT2 OGA ENSG00000272994 AC023158.2 CLCN4 GATA6-AS1 ENSG00000281273 AC087164.1 SRF H2BC11 PLS1 ERGIC3
LINC02611 UGT2B11 HSD17B1-AS1 AC025437.5 RIC8A ENSG00000260537 ABHD14B GOLGA7 MFGE8 ENSG00000230641 MOCOS LRP2 DNAJC12 SDF4 F11-AS1 FPR3 LOC124903037 UQCRC2 LOC124904795 SKOR1-AS1 KDM3B IL12A-AS1 USH1G CEBPA-DT WDR59
SLC24A4 ENSG00000266441 ANKRD27 SYNJ1 THAP1 PAPOLA VASP FBXO46 PRR15 EXT1 PLAUR EEF1A1P31 KCNK6 PIGK BICRA SPOCK3 MAML1 LOC101927608 RNF130 CDKN2B-AS1 PHOSPHO2 ENSG00000233225 PCM1 ACTR3C LONRF1
SCD5 GRIFIN EHBP1-AS1 AC006213.2 ENSG00000274356 DHX40 ZNF571 CAPN10 CYP4F11 AC010280.1 CCDC194 B3GALT5 CCDC174 ZSWIM3 ZNF148 RGMB GSTM3 AC246785.3 AC005538.1 C3orf80 AC005906.2 AL512380.2 CSRNP2 ENSG00000255136 CCL14
CELF5 ZNF774 CTNNA2 RPUSD4 RRP1B FOS AL450992.1 MED13L ENSG00000234773 SLCO3A1 GFOD2 RNU6-1000P DECR2 TRABD H2AZ2 AC025822.2 HIC1 ZNFX1 CWF19L2 ARFGAP2 PIGU ENSG00000275386 CRTC2 ZNF205 WDFY1
GLB1 CNOT7 SGPP1 CDC37 HSPA12A SDR39U1 PCSK2 LMX1A TJP3 ENSG00000271536 WDR26 AL365356.4 ZNF230-DT DHCR7-DT SNAI3 ENSG00000283355 AL049794.2 LINC01964 ENSG00000227953 AC105290.1 MT-TR GOLM2 HS6ST3 LCT-AS1 POLE4
TCEAL8 SCAMP4 KLHL35 ENSG00000175170 ANKFN1 SH3BP2 ENSG00000276185 INSL6 MSH5 CDYL RGS2 IGFLR1 TYW1 VRK2 UACA TDH-AS1 AC048341.2 ADAMTSL5 ZFP64 ACIN1 PLOD3 TEKT4 MICOS13 KLHL8 PARD6B
AC005154.4 ELOA ENSG00000232554 SOD3 ENSG00000226968 THBS1 ENSG00000272967 HNF4A-AS1 HSPA6 COMMD7 PHKG1 DERL2 ZNF44 XRCC2 ARHGAP28 FLJ42393 HSD17B14 PGAM1 ZNF567 PREX2 RPL37 AP1S3 NKILA ENSG00000267150 MTHFS
MATN2 RMND5A AP001437.1 LINC00682 TUBGCP3 OR13C7 TMEM201 LOC107985535 AL390866.1 YTHDC2 SNRNP48 AC105935.1 ORC5 EFNA4-EFNA3 BBS7 ATXN2-AS EFCAB10 NUCB1-AS1 AL023806.1 MUS81 LAIR2 HCG25 SCRIB ENSG00000272205 SRSF1
HAPSTR1 FMNL2 RPRD1A ASB9 GLUL GTF2F1 S100A10 ENSG00000248092 DNAH10 PBXIP1 TEX26 CNTN2 ZMYND15 ENSG00000283162 PPIH CUL7 RAB2A MYL12B DUSP4 E2F3 GPR19 SNORA57 UBE2C TBR1 PTPN21
SNAI2 SLC44A3 HAVCR2 ENSG00000227817 KLHDC8B OCRL FLAD1 SSBP3P5 PRIM2 ENSG00000213438 AL162258.2 ATP10D MUC5B EZR-AS1 DLX2-DT HK2-DT ACOXL DIS3L ZNF30 HEATR4 ENSG00000256861 GPR17 SEPTIN7-DT NOA1 SAP30-DT
ACSL4 POLQ ENSG00000279879 RNF167 MIR129-2 MICB MCTS2 ENSG00000271380 DNAJB6P7 SLA UMPS PXMP2 DNAJC4 AXIN2 ACSL3 ENSG00000224680 ZFAND4 ZNF766 CCDC7 PRKD3 TP53I3 RN7SL784P ENSG00000259699 KCTD13 MAP1S
PCDHGC3 ENSG00000270316 CDS2 CHRNB2 FKTN MRPL43 LOC100129554 CXCL11 EDC3 RRS1-DT RNU7-1 TRAPPC14 ZNF786 SNRNP70 FAM222A TKFC JOSD1 ARL4A CRTAP TSHZ3 LINC02029 DUSP1 UTP14A USP3 H2AC16
ENSG00000267952 NLRX1 RPE LINC01956 PIANP AC005614.1 ERVFRD-1 GBA2 ENSG00000227398 ENSG00000280367 RAB42 AARD AP000997.2 C14orf39 SDC3 DNMT3A TCF25 BEND7 TLK2 BCORL1 ZNF200 DNAH11 E2F2 SLC2A4 TLE5
SPATA32 RN7SL815P ENSG00000233491 STARD8 SAMHD1 MN1 RHOC ENSG00000259171 INTS14 PFN4 PLAT TP73 ENSG00000251526 TRMT1L BHMT2 FOXA2 AC003687.1 MMRN1 SLC10A4 LINC00863 COMMD6 MRPL35 DNAJB13 NDUFAF1 TLE6
PTTG1IP TMEM126A DEPDC5 ZDHHC20 PPP2CB ENSG00000232467 ZNF70 CLIC2 CECR2 INTS15 DLGAP4-AS1 PCDHB16 ENSG00000226445 FERMT1 WDR5B-DT AC133106.1 RTCA RPE65 MKLN1 EIF4G3 RRAGC-DT SYCE3 ATAD2 C6orf89 ENSG00000255568
UTP25 SLK AC098850.2 ANAPC4 HOXB5 SYMPK GVQW3 ZDHHC2 DYNLL1 ENSG00000280193 RNA5SP90 DPP10 DTL FHL3 RPS6KL1 ENSG00000229303 ARSA LCK FIBP NCLN SULF1 LINC02844 MIR4512 ST6GAL2 TMEM54
AL355870.1 RNU6-1271P RRP15 AP003306.2 RNF214 POLM ALDH18A1 ZNF485 WNK2 NME2P2 ENSG00000271202 EVPL ENSG00000253702 DUSP15 LINC02965 C1QTNF1 ATP10A SPACA5 EMB HERPUD2-AS1 AC010997.3 CALM1 CCM2L VPS4B RAD9B
DCTN4 ENSG00000249238 MAGEH1 LOC101928008 ENSG00000260608 TUBGCP5 ENSG00000279584 RAB7A DAAM2-AS1 CHM ENSG00000262481 ENSG00000251151 ITM2A LOC124907880 AC068205.2 ENSG00000283411 SMDT1 DNM2 MTIF3 IFT81 COX10-DT MGAT1 ETNK1 RNU6-1167P SERF2
PRR12 ZBTB4 SP3 SECISBP2 SH2D4A TFF1 CACNB3 ATP5F1D PDLIM2 CDK6 ENSG00000280222 DARS2 PAPSS2 ENSG00000260274 PGPEP1 AKAP10 MIR3180-4 TUB KBTBD7 THBS2 ENSG00000215838 RMI2 XYLB TRPS1 ANKRD13B
DCBLD1 CDKL2 AP002358.1 TASP1 SEPTIN9 GCSH ELAVL3 DENR MIR3667 ITGA2B ICAM5 HAUS6 HMGCL ARHGAP21 STXBP5 CCDC134 FAM120AOS ENSG00000232903 ENSG00000277013 LINC01497 ENSG00000279300 SRBD1 ENSG00000278993 NDUFS7 FANCD2
SLC1A4 DERL1 ISOC1 ZNF528 CSGALNACT1 ZNF81 NRF1 ZNF316 CASP2 LINC01876 PSKH1 CDH23 STEAP4 ZAR1L LOC124906892 WNT5A WDR91 SHLD3 DCUN1D5 MRPL45 MRAS DCP2 PIH1D1 ENSG00000251131 CHRNA5
RNA5SP152 AC008403.3 PRODH2 KMT2E ENSG00000260031 FOXN3 SUPT16H POP1 LINC02901 LINC00543 KCNU1 ENSG00000273066 ATP1A1-AS1 ARAF AL391069.3 LOC100420775 AP4S1 SSRP1 KMT5A SCRN1 HECW1 LOC100421347 DCHS2 FYCO1 SCAT8
ENSG00000267778 RABGAP1L-DT UBFD1 ENSG00000242262 ENSG00000249069 TAMALIN NSD2 SERPINB6 CPNE9 ENSG00000233868 XKR6 C12orf75 DIMT1 ENSG00000224537 TRPV4 SPOCK1 SEC14L2 ENSG00000235957 ENSG00000173366 AC104640.1 PLD3 TNPO3 ABRAXAS1 SF3A3 LOC101927661
MMS19 LOC124901505 MTARC2 APBA2 CRLF3 AC025265.2 LTBP2 ENSG00000260000 RIPK4 OGFOD2 ENSG00000275656 FGF13 KNL1 MRPL1 YY1AP1 LOC124900372 BRAP ALX4 UNG LINC01484 MIR3188 TTBK2 GLS BSN-DT ENSG00000278791
NFE2L1 RNU6ATAC ABTB2 ZNF322 TTC28-AS1 SLC35G2 SCPEP1 NUP62 CSNK2B ZNF57 RPS26 AC026954.3 CRADD PPAT LOC100421622 IGF2 MTA3 ENSG00000268643 RALGAPA1P1 ENSG00000214265 SUCLG1 IGF2R ENSG00000239899 ENSG00000250910 CPOX
ANKRD20A5P LOC124900192 ZMAT2 RNVU1-3 KLHL26 TNFRSF10B-AS1 ENSG00000224339 EXOSC9 AGK ST6GALNAC3 ENSG00000269476 FAM234B HNRNPR BCL7A VCPIP1 ATF3 LYPD6 CCDC71 IKZF5 TRAPPC4 CASP4 ZFP2 AL021878.2 GREM1-AS1 MIR5588
IL15RA SCAF1 MYL6 ENSG00000280379 APEH NGEF TCEA1 AC008897.2 CEBPD FAH GDF6 DAPK1 FECH AC020978.4 USP34 HNF1A GRIN2B RBMX SCAMP5 VSIG10 HOXA10 BAG3 COX6B1 LINC02941 VGF
AC017104.3 HIGD2B RPN2 ATAT1 PRELID3BP5 PSMD12 SELENOOLP SMIM47 LINS1 ZNF69 DCUN1D4 AL132711.1 HSPA5 GDF7 C14orf93 SDHA ENSG00000253390 DPY19L4 ZNF547 ATG4C ENSG00000263370 TIMCC UBE2Q2P7 LOC124905258 WDR76
ZNF106 ENSG00000246596 RN7SL3 PPP1R3E MIR548AL AC103764.1 RNA5SP347 NCSTNP1 TBC1D15 G2E3-AS1 UBAP2L EXTL3-AS1 VLDLR AIDA SLC66A3 TEX29 ZSCAN26 MED9 MIR193BHG SMIM32 CARNS1 ENSG00000235371 CCDC62 RMRP GPRASP3
SCAMP2 LINC02124 SEL1L HMGB3 RBX1 ZKSCAN2 TDP1 LRRC37A3 AF129075.2 ENSG00000256181 DDX6 ENSG00000259827 AANAT KLLN CREM GPBP1L1 DBN1 SPIN1 CNBD2 SORT1 CCDC3 RASSF7 ZKSCAN2-DT AC124254.2 FGL2
MEX3A ARCN1 AHI1 SESN3 FAM120B CCDC171 SNAPC5 LMAN2L HDIP1 DAPK2 FXYD6-FXYD2 MEX3C BBOF1 MCM2 PDS5A ENSG00000259826 ENSG00000259459 LIMA1 ENSG00000267314 FMO5 MMP28 NATD1 DKK2 RAB33B-AS1 ARHGAP27P1-BPTFP1-KPNA2P3
OR7A5 ENSG00000226819 ILRUN STRN RPRM AC026202.2 LY6E MELTF TIMM50 PLEKHA2 CR1L CCNG1 ENSG00000233547 LINC03011 CHSY3 PTGES3L-AARSD1 ETS1 FAM117A PEX13 AL031985.3 ENSG00000261485 USP54 AC008494.2 RTN4RL2 LEPR
SIAE ENSG00000215110 ENSG00000253172 ENSG00000258285 PTPN14 ENSG00000259059 PLAGL2 AL359880.1 USP17L24 RBIS RPL18P10 TUT4 TCAF1 ZBTB32 SNRPF CENPH RPL29 CCDC74A AL035409.1 LRP2BP ENSG00000283590 SMC4 CCDC127 ENSA NF2
MATK RARS1 AC243972.1 CPSF4 ACSM3 AC069234.5 SNX18 ENSG00000243402 TXNRD1 BTRC AC079610.1 TWF2 CEP57L1 RTN1 CYP4B1 GTPBP3 RAP2C-AS1 MIR4787 LRRC63 CNOT6L ZNF658 PTPRF ODAD3 CLDN8 ENSG00000179277
APBB2 TPD52L2 DDX39B NOSTRIN SH3BP1 GIT1 PRSS36 CDK16 G3BP1 RNF207 STAG3L4 IRF3 RABL2B QKI EPHA4 ENSG00000240622 IRX1 ENSG00000253912 LINC01091 DENND2C SPDL1 CALM2 FEV ENSG00000279609 UBE2E2
SIRPA RPS6 DTYMK SLC47A1 MPHOSPH10 KCNMB4 BTBD9 RNU6-1 DTNB TMEM184C POLR2C ENSG00000259307 RASL10A ACTR3 NOMO3 NDST2 PLEC ENSG00000233797 CD300LG MLH3 DLL4 KRTCAP3 NGLY1 TULP3 OGDHL
PRMT1 ENSG00000220908 CD24 ENSG00000254699 SLC16A3 KLHDC4 ENSG00000244573 INTS2 TGFB1I1 AP000894.4 ONECUT1 KCNAB1 ANKDD1A LRP3 PAICS TCTN3 POU3F1 SLC68A1 TARBP2 ENSG00000259474 RPIA CDCA3 ENSG00000248926 BTF3L4 LINC01348
TMED5 RPUSD2 AC093627.7 KIFAP3 HPS3 UBE2R2 PVT1 CXCL1 NDUFAF4 DCTPP1 ENSG00000279174 LINC01359 ENSG00000259900 PLXND1 MAP7 LPIN1 CCDC34 RBSN VIPR2 UNC93B1 PEX19 TMEM178B ENSG00000232096 C1orf56 CD44
MGAM2 ENSG00000255115 DNLZ PIERCE1 ENSG00000272525 ELOB SLC25A27 AC097532.2 CERCAM MIR4530 ENOX1 ENSG00000261424 CLN3 HNRNPUL2 SYNPR DGKG STOML2 SIPA1L3 CEP250 GLOD4 DDX1 ARL4D ENSG00000282381 ENSG00000204685 KCNJ11
COQ10A METTL22 MAMLD1 ALG5 ENSG00000280453 MKI67 BBS1 ADGRA3 ENSG00000223635 RNU6-951P VMA22 FBXL19 MARK1 GPANK1 JPX STK31 SLC9B1 BUD13-DT TFAP4 ENSG00000279137 GPD2 ENSG00000239828 ENSG00000225675 PIK3CA EPC2
CTSO CCKAR SNRPA1-DT MMAB EXOC8 LARS1 LOC105370947 ATOSA BCKDHA ZNF818P SLC2A6 ARHGEF11 INCENP AL133410.1 OSGEP ENSG00000226239 ABHD2 HINFP CABYR TCTN1 PROC KRT10-AS1 NECAP2 FABP5P3 EDDM13
SHOX2 SMIM30 VPS37C RAD51 ENSG00000228801 COX15 ALDH3B1 ENSG00000226856 AC122694.1 KIF18B EXO1 RSRP1 GPR153 BCS1L AC087388.1 LAT2 DNAJB6 ENSG00000237453 LOC400622 ENSG00000233058 ENSG00000223478 DNAJC22 AIRIM ENSG00000272921 PPP2R1A
RELL2 CD9 ENSG00000246263 ENSG00000256407 ADIPOR1 CDA AC009061.1 COMMD1 NABP2 SCIN CCNI GNPDA2 RAB11FIP4 ENSG00000250620 CYP3A43 WDTC1 NPAT GATAD2B SRGAP2 APOBEC2 WARS2-AS1 GCNT3 MRFAP1L1 LOC101928053 ENSG00000240777
RPL21P43 ENSG00000279322 DDX5 ISM2 TRAPPC11 HEATR5B ZNF276 OBSCN-AS1 CT66 LOC105374042 CGGBP1 MCUR1 ATF6 ZNF14 Metazoa_SRP RPS11 PIMREG DHRS4 EN2-DT SH3BP5 HERC6 ENSG00000233860 NKIRAS2 ACP3 ZNF660
SPECC1L LOC105371240 PPP1R1C ENSG00000226330 RBL2 FERMT2 ENSG00000224553 BRPF3 SMPDL3B NDUFAF8 AREG LAPTM4B SLC35F5 AK1 MAGI1 IPO9-AS1 H2BC4 ZC3H13 BRAF RN7SL832P RBFOX3 MFSD6 CFL2 PPP1CC ENSG00000220378
ENSG00000283023 ANXA1 SLC30A6-DT AC005597.1 TMEM165 SLC4A1AP NLGN2 MOSPD2 PTGER3 ENSG00000231304 PARL H2AC8 ENSG00000255790 GPSM1 KCNAB2 ALG14 ANXA5 ZNF438 ENSG00000258384 ALDOA ZNF618 LRRC24 TTC17 MARVELD3 PRORP
ENSG00000231170 GOT2 MRPS30-DT SPECC1 RIN2 XPO6 HDAC7 INO80C SNTA1 OPCML SNRPG JAG2 MFSD2A KLHL22 ABLIM3 SMG8 MORC3 ZNF354A TMEM253 PTPDC1 LINC01816 PPARGC1A TCF7L2 MORF4L1 AC233992.3
PCDHB7 ENSG00000225264 AGAP2-AS1 AZIN1 HTR7 AJUBA UNC5A CA1 ZSWIM5 PABPN1 NUAK2 GPR158 MRI1 AC025442.1 B3GAT2 SCGN VGLL4 CADPS SWI5 MMP14 AOC2 PIGG ZNF256 AC027644.3 DUSP16
LOC101927839 ENSG00000249738 AC135507.1 ARAP3 NME7 LOC105369728 ENSG00000257800 VDAC3 MAML3 LOC105370906 AK7 FAR2-AS1 IPO13 ARL10 ESRRG SHFL COXFA4 SUSD4 LINC00881 CBX1 WDR12 WASF3 PALS2 ENSG00000250862 AL513314.1
ENSG00000235141 DNAAF4-CCPG1 LRRC43 ZNF554 PDIA5 GET1 IARS2 MIR2113HG GTF2A1 APOL3 LRRC26 DIP2B GOLGA8B CTU1 ZBTB42 NBDY TMEM192 ENSG00000265179 RBPMS2 ENSG00000274755 PPP1R8 LUZP2 SLCO4A1-AS1 BRCA2 TFAP2C
CEP295 POLR3F TARDBP RRM2B RPS27L PPP1R12B AL136987.1 DPH2 SNRPD3 DNAJC21 MAML2 ZNF138 NALCN ITGB1 GALK1 AC010969.1 MZB1 DEF8 KCNK4 CD109-AS1 RNF215 ENSG00000258982 KLHL18 RBM47 SDK2
EID3 MICAL3 MOB3A C1orf53 NTN3 PCGF3-AS1 LSM11 ACLY KCTD15 ENSG00000271918 PTK2 ZC3H6 PGRMC2 PDZRN3 MAPKAPK5 CIBAR1 BMP1 CSNK1E TGIF1 TIMM10 ENSG00000259115 LCE1B UBE2V1P4 ENSG00000214145 MTPAP
AC008543.5 HID1 NUP85 TLR4 GGA2 AC004895.1 ATG3 ENSG00000260173 RPL7P52 LPAR6 IWS1 MAT2A DSN1 CKLF IRF2 ERFE DYNLRB2 NCOR1 SP4 PTOV1 AC114730.1 HEXA PHF13 PKD2L2 ATP6V1B2
ENSG00000279971 FGF19 ZFP30 RCE1 ACSL1 AL352977.2 H2BC10 ENSG00000273015 AP001160.3 HCFC2 MTFR1L MIR7-3 RRP12 UBA2 C9orf72 PMEL NEUROG2-AS1 ESD INTS8 PSMG3 CKLF-CMTM1 LINC02851 SPCS2 SHISA5 ARL6IP5
ENSG00000282988 ENSG00000259066 TEX38 BAIAP2-DT ITSN1 AC092839.2 TMEM143 PSME1 ENSG00000271251 MANF RAVER2 CABP1-DT KCNJ16 SMIM2-AS1 WLS SNORD114-11 PAQR5-DT ENSG00000280138 NDUFA6-DT LMO4 TBC1D3P7 ROS1 LINC00160 GAL3ST4 RNU6-7
ZNF271P HSPD1 MIR4482 SMCHD1 PLEKHD1 ENSG00000228259 CASP9 ISM1 AC139493.2 STARD3NL TLR3 NACC1 HMBS SOCS1 LINC03015 AP000424.2 FPGT-TNNI3K TTC39A-AS1 BPGM DDX27 PNPLA3 UNC79 PLA2G4B ITGAV PCDHB17P
HNRNPH3 ATP2C1 CETN3-AS1 BDNF THOC7 CCDC160 LINC01686 LOC105369167 AC005786.2 LOC375196 CDK5RAP3 ISL2 THSD4 OTUD3 USP35 RN7SL521P ENSG00000237170 AL139246.5 SNORD60 KRAS USF2 CEND1 DHDH RLIG1 NUMA1
FLYWCH1 ENSG00000269026 PEX7 GXYLT1 SBK1 ZNF740 SLC75A1 STAM2 INSM1 ENSG00000150526 ENSG00000260281 PART1 ANKRD23 FP325332.1 AL161938.1 GNB1L PSMB9 CFAP43 VWA3A LRRCC1 SLC12A9-AS1 RPL23AP8 RAPGEFL1 SLMAP RPGR
ESRP1 FZD1 CCT6P1 EFCAB14 LAMA5-AS1 RNU6-776P ENSG00000166848 AC106874.1 RTF2 NEURL2 EPIST ENSG00000272273 ZNF419 VAV1 ENSG00000223508 MAB21L3 ENSG00000235214 ENSG00000224318 PDCD4 EHMT2 TP53TG5 KYAT3 MIR3936HG SS18 TMEM167B
FAT1 ENSG00000271991 SNRNP40 TSHR ASCC2 SKIDA1 COLEC11 ENSG00000181222 RXRG CCSAP GDF9 LBX1-AS1 MIR6089 TP53INP1 ENSG00000254854 DUSP7 SLC25A14 TAT-AS1 LAS1L NDUFB9 SMIM29 EXD2 ENSG00000223935 EEF1A2 HIVEP3
ARHGEF33 ENSG00000225642 LIX1L-AS1 ARMC9 SNRNP35 LBHD2 SPAG4 GABPA ENSG00000267032 LOC100288637 AMZ1 SCCPDH NECTIN1 SNORD104 MYO5A USB1 ZNF385A KBTBD4 TESK1 MAPK4 EPB41L4A TSSC4 HSPA1B CMAHP GATB
LINC02118 B3GALNT2 MUC12 ABCA17P CEP68 CCND3 SLC33A1 ATP11B ZNF18 KLHL28 LOC730098 B3GALT6 ZNF248 TELO2 SLC48A1 RN7SL346P ENSG00000261553 MIF4GD DMRT2 AC008443.4 BAZ2B TLN1 ATP7B LOC124900432 SYT4
APH1A XPR1 EFNA3 PPP4R1 ALDH2 ASPHD2 EGFR UAP1L1 CYB561D2 HOXD9 EFEMP2 LINC00974 ENSG00000279040 ARHGEF2-AS2 MZT1 ENSG00000255864 RPL23AP21 ZSCAN22 ENSG00000244676 VHL GNL3L EME1 ELMO2 MIR5707 SRP68
PTP4A3 CD99L2 AGO3 ZBTB46 DHRS4L1 VRK1 PDIA6 FAM47E-STBD1 ENSG00000237947 PPT2 DDX3X NBPF26 RNU4ATAC7P AC002094.4 EMX1 TNS3 TBC1D8 THOC5 ATXN2 ARLN MPRIP PPIB ZBTB9 CAPRIN1 UBAC1
CRACD ENSG00000230500 AC087239.1 CASKIN1 SHANK1 OGDH FLVCR1 SYNPO2 ARID5B UBE2Q2P6 WDR48 ESAM GNRH1 MIR596 CCDC107 ENSG00000233885 ITGA9-AS1 TMEM106B MYCBPAP ENSG00000272969 ENSG00000230593 SMIM7 ENSG00000259244 ECPAS MAP2K6
NR1I2 ESR2 ZNF793 SEMA3F MIR1915 FAHD2A ATG4A TRIM49D2 DNAAF10 RNU6-1288P ENSG00000259354 RRAS TMEM123 AL645939.4 RF02164 ENSG00000273184 C19orf25 SKIC8 FMN2 PLEKHO2 CDC73 PHF20 MT-TH MITF HSPA5-DT
LINC01370 ENSG00000266933 ZFP37 ENSG00000233792 HOMER1 XPC OGFR ANXA4 ENSG00000273046 ZNF324 KHDC1 EMSY CFAP20DC AL356289.1 ENSG00000250770 ENSG00000278708 PAOX ALG8 NT5C2 DSE CREB3L2 TPPP HEXIM1 AL590714.1 ENSG00000151067
ENSG00000276538 ENSG00000253669 SERINC5 AKIP1 DHRS7 ENSG00000259467 FUNDC2 PGM3 LOC100129607 TMEM191A ENSG00000255508 CASP10 SETD1A OR2H1 RUBCN RAB5B TNRC6C-AS1 WTIP SLC24A1 TRIM45 LOC124903852 CCNH KRTAP1-1 RGP1 RPLP0P10
AC007496.2 MIR4798 ZBTB44 HECTD2 LOC100505774 MROH9 MMP27 AL139384.2 BTN3A2 KPNA5 UTP20 EHF SLC6A2 AL450344.3 MIR1273C VPS26A TLE1 NPR2 ENSG00000248275 LHX3 LARP6 CAMK2D URI1 TOR1A ZMYND12
TIAM2 EDN3 HERPUD2 LOC124902477 DNAJC7 BRSK1 LAMTOR4 SMPD4BP ENSG00000236643 LRRC75B AC090260.1 SCO1 NTRK1 ZNF195 RPN1 SNORA70G ZNF804B TRGVB RC3H1 TBC1D24 RNF114 SDC2 UBXN10-AS1 CEP72 TRIM44
DOK4 FEZ2 KLKB1 EIF1 RGS8 AMACR MS4A6E RPL9P12 PAPOLG GPRC5D-AS1 LLGL1 HDGF ZNF319 MIR7849 EVC2 ZNF581 MIR3665 RPS19P1 C1orf21 ATP5PO SCYL3 NEK2 LOC100287840 MIR3663 GJA3
DHX15 AC096947.1 RALGDS AC040934.1 ENSG00000221990 CEP85L LRRC4 COPS6 PRDM6-AS1 KIAA1614 ZMYM2 ZNF574 H2AC20 PRSS51 GTF2I MTRFR POT1 OSGEPL1 MISFA ENSG00000261427 ENSG00000240006 MAP3K21 THOC3 OSR2 AC139530.1
AC008738.1 ENDOV RPS23P10 PPP1R3C UPK3A AC012409.1 IGHVIII-47-1 ENSG00000277511 SESN2 MRPS18B FAM221B EXOC3 PDSS2 PRKCSH PSCA CABIN1 WDR53 AC130343.2 EIF4EBP2 AP4B1 MTG2 SH2B1 MLXIP ENSG00000283219 RESF1
PHKB ZNF582-DT UBP1 ADA2 ABI2 MRPL22 ARL16 AC022164.1 CDC50A PTRH1 DANCR VAC14 ENSG00000272853 DNASE2 SPRR2D HOXA4 ENSG00000280303 CIDEB CELF1 KCNIP4 MSANTD3 EPS8 RHOG ZNF624 USP45
AC243571.2 ENSG00000213297 OSTM1 SMC6 ERLIN2 ATP2B1-AS1 GLIPR1 UVSSA PPP1R3D ANKRD44 DNAJA2-DT POMP ZMIZ1-AS1 PHF24 KRCC1 ENSG00000260778 ARHGEF6 PLK4 PATL1-DT HS3ST3B1 ENSG00000234233 ANKRD17 KLHL2 NDUFC1 GRINA
AQP4 ENSG00000226767 AC008601.1 ZNF140 DUSP9 CST9 C9orf43 DUT UBN1 OSBPL1A AL590867.1 NR0B1 ARMC8 MIR3650 COXFA4L3 MIR210HG DCDC2 RASGRP1 PYROXD2 RGS14 GRAMD2B ENSG00000259235 ENSG00000270604 ZC3H15 AC245014.1
MLST8 ENSG00000244619 NHLRC3 NLN IQANK1 SUN2 KRT18P55 SFXN2 CASTOR1 ADORA2B AC112220.2 GLE1 SPACA9 SH3BGRL2 H4C1 H2BC6 STN1 FBL VPS53 SCML1 SSR4 MTCL1 CCM2 RNVU1-1 LAMB1
LOC124903420 CRTC1 AC116025.2 AC092745.1 COA7 MIR490 SART3 ENSG00000260549 MRPS18C FAM222A-AS1 ADAMTS9-AS1 MAPRE1 ENSG00000158169 AC018926.2 ENSG00000257327 EAPP NOVA1-DT CYTH3 TMOD2 ITGB8-AS1 ALMS1 TM6SF2 COX17 GALNT11 TESMIN
SNORA16A ETV1 ENSG00000233639 RNF5 RTCB ZNF362 ZDHHC18 DNA2 ARID3B ENSG00000258655 AC087289.2 NOX4 PRADC1 UQCC1 SUPT20H MIR4637 WDHD1 PAQR9 OSGIN1 RNU6-161P MIR200CHG AL590787.1 LINC01231 TCF7 ENSG00000281937
AC004882.2 COPG1 CLNS1A WDR70 AC131254.2 LAMB2 CFAP99 MYO1C IL10RB LUC7L WDR5B CRIPTO MRPL42P6 YTHDF1 RNVU1-4 SYT13 RNY3P2 BCAM H2AX CCDC47 IBA57-DT JCAD EEFSEC AC016257.1 KCNIP2
VPS52 ENSG00000249540 KIF13B ARMH3 NID1 RPL7P3 COX5B ST8SIA2 CHKB-DT RNF152 LINC00853 ENSG00000232504 ENSG00000248050 RBM45 MIR17HG ENSG00000270982 AC092667.1 SAMD5 MARK4 AP005131.6 ENSG00000269859 RNU2-17P ZBED4 ENSG00000228791 MIS18BP1
HOXD3 ZNF778 LIPT2 RNF128 TSNAX-DT ENSG00000227702 GOLIM4 DYNC1LI1 C19orf48P CYB5R2 EIF1B PARP9 SEC23IP MRPS15 ENSG00000187534 RNA5SP40 TRAV6 UBE2G1 FOXM1 AP000781.1 DRAM1 HOXA11 SCGB2A1 RGS22 CMTR1
ERAL1 KLF14 FES TSN AL157813.1 CCPG1 LRRC28 ENSG00000273084 MRPL46 NAT1 THEM6 PEPD CPSF1 RORB SMOC2 PCOLCE-AS1 MAN2B1 CNN3 H2AC14 ZNF792 TRIM56 MGAT5B PIEZO1 RUFY3 MIRLET7I
ATXN7L2 RUSC1-AS1 ENSG00000267852 TWSG1-DT MYOF AL161729.2 TBC1D4 RPS3 TP53INP2 WDR46 AC012307.1 SDC1 MPHOSPH6 HOXB13 MS4A6A ENSG00000257848 ENSG00000248925 CTNND2 PNMA3 NRN1 ARF3 PIGW AC003101.2 NXT2 ENSG00000269307
RNU6-1022P VAMP2 DPP6 NBR1 ATG101 SNX8 TBC1D16 TOMM40L CCL2 PABPC1 HSD17B4 ENSG00000257921 CEP15 HACD2 SLC1A2 NCS1 OPN5 RAB11B SLC35C1 ENSG00000230955 ZMAT1 FAM47E OPN3 SNORA21 BORCS5
GLCE SPTY2D1 SMO NAA25 FOXO3 UQCRB-AS1 ENSG00000213160 C8orf82 RNF34 PPM1K STX1A USP8 PPP1R26 AL138831.2 LOC102723878 ENSG00000196656 IGLV3-32 KAT6A WNT4 RPS6KC1 FAM135A ARL6IP6 ESF1 USF3 SPINK8
ENSG00000251550 ELOVL2-AS1 MIR3921 ENSG00000233255 ENSG00000241146 AL139241.1 ENSG00000248587 LOC124900329 ISY1 STOX2 RPL17P20 KLHL20 LSM14B MBTPS2 PPIAP46 ARL8A MAP2K5 PGM2 AL162171.1 ENSG00000258650 RPL32P3 FAM86C1P PRKCG NUS1 CCNE2
HUS1 ASF1B Z93403.1 MTERF2 KRTAP5-14P PCDHB3 SPEF1 ARL5B NKX2-3 GSTO2 SUCLA2-AS1 TMUB1 PTRH2 ENSG00000259609 AC093911.1 PDGFC WASL TRPM3 LOC101928894 LMNB1 RPL7P37 RN7SL736P AL359317.1 SEC13 ENSG00000264845
CHMP4C SETD3 HVCN1 AGGF1 PSG6 SMAD3-AS1 CAMK2B LCE1F SEC31B GPR160 METTL8 AL359764.1 MACF1 TROAP ZNF17 AL365181.4 CRABP1 AC003988.1 RPS25 RRP1 BCL11B CHN2 HSPBAP1 EVA1C MAU2
SUGT1P1 ENSG00000268173 FAM216A IL17RD VPS35L SLC6A12-AS1 PMS2P4 ERCC6L2-AS1 TTPA NPW HNRNPUL1 RAD21L1 CBL RLIM SNHG21 VEPH1 JAK2 ENSG00000271938 MTTP YPEL3 PCDHB8 DNM1P46 AC118755.2 MIR4258 AL022323.3
ENSG00000268107 USP22 LNPEP ZNF143-AS1 MINDY4 CENPL FH ZNF260 RGS20 ENSG00000279729 AC099343.2 ADCK2 AL512506.1 C15orf61 ZNF189 ENSG00000255723 RAB6C ABHD10 SFXN5 PRKD3-DT AMIGO1 AC126177.3 AXIN1 SETDB2 SMARCA4
ACOT1 TRMT61B AC011379.1 ENSG00000279069 ARHGAP26 RPS20P33 HOOK3 KSR2 CABP7 ENSG00000255966 FNIP1 CXCR6 AL590705.1 ACSL6 TMEM127 CPQ STARD4 URGCP STOM ENTR1 ENSG00000228956 LINC02324 ZCCHC12 PNKD RHBDF1
RNU1-142P NUP88 CD8A URB2 RNF10 GTF2E1 ENSG00000242849 U2AF1L4 ENSG00000256632 EXOSC7 NBPF3 LINC01376 CRELD1 SUMO3 HLA-DMA ENSG00000259179 PACSIN1 PHYKPL TMEM70 TLCD3B ENSG00000228848 PRKAG1 ZNF710 HSD17B10 LOC100419928
SAP18 ENSG00000228506 AL138831.1 ETHE1 MAST2 TNFRSF10C LINC01124 ENSG00000269519 NUP205 ATG12 MTR SYAP1 AP3S2 MINDY2 SCUBE1 ENSG00000262539 ENSG00000255835 SEM1 ACAD11 CORO2B REXO4 ACOX1 SLC7A5 AC104564.3 ENSG00000229947
PHLDA3 ENSG00000233008 LTBR IKBKB IP6K2 SBF2-AS1 ENSG00000258457 AC128709.1 SLC29A3 ENSG00000275011 SLC1A5 MRM2 SLC4A7 PPP1R14B NOS1AP SDCCAG8 PLAAT4 ACAD10 TACO1 AC010761.6 LEO1 ASB5 ZNF652 ATAD1 MEPCE
CD164L2 ENSG00000272562 ANAPC13 TMEM240 ZNF347 NHLRC2 MTARC1 ATF7 SLC29A1 NUP43 C10orf90 CHRDL2 ENSG00000255641 DDX23 TTC38 ELP4 RNU6-1276P ENSG00000273472 HOXA13 STOML1 DHX35 MIR132 TMBIM1 PFKFB3-AS1 RPL17P29
POLR2D PLA2G7 KMT2D ZNF860 ENSG00000237557 ENSG00000225689 RITA1 COX7B ADSL RNASEH1-DT LPAR3 DNAJC13 LINC01068 CHCHD2P11 RNF180 DACT3 CHMP1B KAT2A MTRF1L FLT3LG ZNF681 ENSG00000280671 TMEM145 STK11IP ENSG00000229751
YIPF3 NAIF1 GBX1 NRP2 WDR1 ENSG00000258777 PTK7 RIN3 ENSG00000235636 PDCL ENSG00000231881 MRPL50 KAT5 GSX2 MPP3 ITGB2 ENSG00000248693 ST3GAL4 KRTAP10-5 HECW2-AS1 HPS4 SH2B2 RAD21 POLD2 IZUMO4
GRIA2 SCUBE3 PRELID3A BMP8B F13A1 FBXL3 JADE1 ABCA15P PLEKHF1 ENSG00000233492 ATP2B2 CBX2 CKAP5 HK1 MTRES1 CXCL2 MT-RNR1 AC110792.3 GFI1 TJP1 ENSG00000271119 ACER3 SSU72-AS1 HERC1 RUSF1-DT
AC025766.1 ENSG00000245281 NFATC2 PRDX4 ZNF354C ZNF417 IL38 AC005696.1 AC064836.3 ENSG00000229421 ZNF548 RPL21P67 AL354824.1 ENSG00000255439 EPB41L4A-DT AC092468.1 RAI1 SPPL2A DCAF15 ADAM12 RNFT1 PABPC1L ENSG00000255234 AC015688.6 ENSG00000279283
ENSG00000205622 RNA5S12 ADAP2 SPATS2L ENSG00000229595 LINC00652 ENSG00000215440 C1orf21-DT MFSD6L HSPA4 HTR4 ZRSR2 MED28-DT ENSG00000270149 BCL2L13 CGNL1 DPH6 EMC9 RRAGB HYAL3 PSMC1 FOSL2 EPHB6 NHS ITK
EIF3J-DT AP1M2 NRDC HNRNPA0 WDR47 SMTNL2 CYREN MSH5-SAPCD1 SEPTIN5 LYSMD3 PC HDGFL3 HNRNPH1 AUP1 SYT6 ENSG00000256825 PET117 ENSG00000256028 TRAF4 ABHD14A-ACY1 AC079921.2 TYW2 SRA1 RB1 PSMD2
OR1R1 ENSG00000255432 HES1 AZGP1P2 ARL4C AJ009632.2 MYRF RAP2C ENSG00000235559 DCLK2 MRPS27 PCF11 TRAPPC8 EXOC4 CTB-30L5.1 AP001157.1 TCTA MTG1 METTL27 EIPR1 PIGB PYGO1 PAK5 ABHD14A Z94721.1
MIR4757 PLXNC1 MIR4455 TAS1R1 RPL22L1 MRPS30 KIRREL3 TMEM132E-DT TENM4 RANBP3-DT RPSAP31 SUPT7L ANXA2 SLC25A13 BTD TRAPPC3 ENSG00000236325 ZNF318 ALDH1A2 POU2F1 EPHA10 NFXL1 ENSG00000244513 MIATNB BOD1
ZCCHC4 TAF1A ZFP3-DT CDR2 DOT1L LINC00240 DNAI4 ENSG00000233937 NOVA2 MUC15 ENSG00000251458 ZNF320 AHR CNTN4 AC124944.1 NBPF25P HCCS-DT ZNF783 ANGEL2 CDCA5 RBM33 FMC1 PRTG FLJ30679 ZNF841
EML6 DIS3L-AS1 SNORA41B JMJD1C TXNRD3 LINC02293 OAF ARHGEF39 ZNF671 HOPX SETDB1 ACAA2 NRXN2 ECH1 TNS2-AS1 NAGLU BBS4 GAL EFCAB11 ENSG00000179101 PANK1-AS1 PLCB2 UGT2B15 NRAS NRBP2
FKBP4 AP001599.1 MAP2K7 ATG9A POLR2E SELENOM HOXA10-AS SUGT1P4-STRA6LP-CCDC180 ENSG00000226200 ENSG00000280410 INSR DDN EPHX2 RNU7-159P PUS10 SLC22A17 ATP6V0CP3 TMEM63B EXOC7 SLC2A4RG AP006621.1 LINC00879 CTSD AL008721.2 XRCC1
PRXL2C LOC124906345 MIR4500HG TMEM87B MBOAT7 EML4 SNX32 CENPW ENSG00000283515 ENSG00000277830 ENSG00000279086 RNU1-38P EIF2S3 ENSG00000243453 MINK1 ENSG00000281641 CNOT1 ADPRH CD46 TSEN34 VAV2 ENSG00000227028 MS4A3 ENSG00000226644 AL512604.3
MRPS17 ENSG00000263620 BAK1 TMEM116 AL627171.1 SLF2 ENSG00000283010 RUVBL1 FAM78A ENSG00000178457 HRAS KCTD10 LITATS1 NOC4L MYDGF EIF2A POLDIP3 NEK10 WDR55 CD320 AC005609.5 ENSG00000253217 EPDR1 PTPRZ1 TMED1
ZNF550 IL20 WASHC4 ENSG00000250256 GON7 JMJD4 CARMIL1 AHCTF1 FASTK ARAP1 ENSG00000214999 AP3S1 NUPR1 CCDC196 H1-10 SPINK9 CENPQ PCDHB9 CHMP2B ENSG00000242136 NADSYN1 COMMD10 L3HYPDH P4HA2 ECE2
TFCP2L1 EIF3J AC022007.1 PRRT2 ENSG00000217643 SFPQ LINC02517 KLF2 FAAH2 TRAPPC2 COPS4 RNU6-1299P DRAXIN SEMA4C GRHL1 ELAVL1 CDK5R2 CATSPERQ TXLNB RAI2 RBM3 C8orf44 NSUN5 ENSG00000267282 ACOT2
CENATAC HTRA1 AC004771.4 RGS9 ENSG00000267321 RBM20 KCNK1 ENSG00000280194 ENSG00000276107 PPP2R3A SFT2D1 FBXO41 PRKN MPHOSPH8 TOLLIP-DT LINC01285 SLC43A2 ETV2 IGHM ZDHHC17 FYN AP1B1 AC009163.7 MINPP1 MRPL15
SMNDC1 ARF1 NSRP1 TNC DHPS SLC5A4-AS1 ZSCAN5A RPS21 ILF2 AL354892.1 SLC27A1 CCDC125 CHAF1A ENSG00000243675 LACC1 PTPRB ENSG00000279939 ATOH1 CCDC86P2
